Disease: congenital myasthenic syndrome 8
Species: Homo sapiens
Database: GenCC gene-disease validity submissions
Identifier: MONDO:0014052

Genes (1):
- AGRN (agrin): definitive (autosomal recessive, ClinGen) PMID:1659950 PMID:19631309; strong (autosomal recessive, Genomics England PanelApp); strong (autosomal recessive, Labcorp Genetics (formerly Invitae)) PMID:19631309 PMID:22205389; strong (autosomal recessive, PanelApp Australia) PMID:19631309 PMID:22205389
